# ADP phosphatase activity

Organism: Xenopus tropicalis
Source: Gene Ontology annotations
Aspect: molecular function
Evidence codes: ISS sequence or structural similarity

Catalysis of the reaction: ADP + H2O = AMP + phosphate + H+.

Genes annotated directly (1):
- slc25a42 (solute carrier family 25 member 42): enables, ISS

Identifier: GO:0043262
Synonyms: adenosine-diphosphatase activity
Parent terms: is a nucleoside diphosphate phosphatase activity
